Organism: Homo sapiens
Source: Rat Genome Database Pathway Ontology annotations
Evidence codes: EXP inferred from experiment

Genes annotated directly: EXP from SMPDB (21):
- ACO2 (aconitase 2)
- CS (citrate synthase)
- DLAT (dihydrolipoamide S-acetyltransferase)
- DLD (dihydrolipoamide dehydrogenase)
- DLST (dihydrolipoamide S-succinyltransferase)
- FH (fumarate hydratase)
- IDH3A (isocitrate dehydrogenase (NAD(+)) 3 catalytic subunit alpha)
- IDH3B (isocitrate dehydrogenase (NAD(+)) 3 non-catalytic subunit beta)
- IDH3G (isocitrate dehydrogenase (NAD(+)) 3 non-catalytic subunit gamma)
- MDH2 (malate dehydrogenase 2)
- MPC1 (mitochondrial pyruvate carrier 1)
- OGDH (oxoglutarate dehydrogenase)
- PC (pyruvate carboxylase)
- PDHA1
- PDHB
- SDHA (succinate dehydrogenase complex flavoprotein subunit A)
- SDHB (succinate dehydrogenase complex iron sulfur subunit B)
- SDHC (succinate dehydrogenase complex subunit C)
- SDHD (succinate dehydrogenase complex subunit D)
- SUCLG1 (succinate-CoA ligase GDP/ADP-forming subunit alpha)
- SUCLG2 (succinate-CoA ligase GDP-forming subunit beta)

Pathway: pyruvate dehydrogenase E3 deficiency pathway
Identifier: PW:0001755
Parent terms: is a pyruvate decarboxylase deficiency pathway
